GO term: cellular response to ionizing radiation
Species: Saccharomyces cerevisiae S288C
Database: Gene Ontology annotations
Description: Any process that results in a change in state or activity of a cell (in terms of movement, secretion, enzyme production, gene expression, etc.) as a result of a ionizing radiation stimulus. Ionizing radiation is radiation with sufficient energy to remove electrons from atoms and may arise from spontaneous decay of unstable isotopes, resulting in alpha and beta particles and gamma rays. Ionizing radiation also includes X-rays.
Identifier: GO:0071479
Synonyms: cellular response to ionising radiation; cellular response to ionizing radiation stimulus
Parent terms: is a response to ionizing radiation; is a cellular response to radiation
Aspect: biological process
Evidence codes: IBA biological aspect of ancestor

Genes annotated directly (1):
- DDC1 (Ddc1p): involved in, IBA
